# Silicotuberculosis

Organism: Mus musculus
Source: Rat Genome Database disease ontology annotations
Evidence codes: IMP mutant phenotype

Pulmonary or extrapulmonary infection caused by MYCOBACTERIUM TUBERCULOSIS or nontuberculous mycobacteria in a patient with silicosis.

Genes annotated directly (1):
- Sting1 (stimulator of interferon response cGAMP interactor 1): severity, IMP PMID:31141689

Identifier: DOID:9002087
Synonyms: silicotuberculoses
Parent terms: is a silicosis; is a pulmonary tuberculosis
